Set: positive regulation of sterol transport
Species: Homo sapiens
Database: Harmonizome dataset GO Biological Process Annotations 2025
Description: Any process that activates or increases the frequency, rate or extent of the directed movement of sterols into, out of or within a cell, or between cells, by means of some agent such as a transporter or pore. (Gene Ontology, GO_0032373)
Link: http://amigo.geneontology.org/amigo/term/GO:0032373
Set type: biological process
Association: gene-biological process associations from curated gene annotations
Measurement: association by literature curation

Genes (7):
- ABCA13 (ATP binding cassette subfamily A member 13)
- ABCB4 (ATP binding cassette subfamily B member 4)
- CETP (cholesteryl ester transfer protein)
- LIPG (lipase G, endothelial type)
- NR1H2 (nuclear receptor subfamily 1 group H member 2)
- NR1H3 (nuclear receptor subfamily 1 group H member 3)
- PPARG (peroxisome proliferator activated receptor gamma)
